Disease: Group B streptococcal pneumonia
Species: Homo sapiens
Database: DisGeNET, all sources
UMLS: C0348801
Class: Disease or Syndrome

Score below 0.1, mostly text-mined (20):
- ALB (albumin)
- CCND1 (cyclin D1)
- ERG (ETS transcription factor ERG)
- GNAS (GNAS complex locus)
- GSTM1 (glutathione S-transferase mu 1)
- HLA-B (major histocompatibility complex, class I, B)
- IFNG (interferon gamma)
- IL1RN (interleukin 1 receptor antagonist)
- IL10 (interleukin 10)
- KRAS (KRas proto-oncogene, GTPase)
- MBL2 (mannose binding lectin 2)
- MYCN (MYCN proto-oncogene, bHLH transcription factor)
- SLAMF1 (signaling lymphocytic activation molecule family member 1)
- TIMP1 (TIMP metallopeptidase inhibitor 1)
- TMPRSS2 (transmembrane serine protease 2)
- TP53 (tumor protein p53)
- ST11 (suppression of tumorigenicity 11 (pancreas))
- ADIPOQ (adiponectin, C1Q and collagen domain containing)
- RETN (resistin)
- BTBD8 (BTB domain containing 8)
